Organism: Mus musculus
Source: miEAA, miRPathDB GO Biological process mature

microRNAs (5):
mmu-miR-1946b, mmu-miR-3080-3p, mmu-miR-3092-3p, mmu-miR-511-5p, mmu-miR-532-5p

microRNA set: cell proliferation in forebrain
